Gene set: Pediatric Crohns disease
Species: Homo sapiens
Database: Enrichr library Rare Diseases GeneRIF ARCHS4 Predictions
Set type: genes associated with a disease
Resource: https://www.ncbi.nlm.nih.gov/gene/about-generif

Genes (200):
ACSL1, ADA2, ADAM8, ADGRE2, ADGRE5, ADORA2A, ALOX5, AMPD3, AOAH, AP5B1, APOBR, APOL3, APOL6, AQP9, ARAP1, ARHGAP27, ARHGAP30, ARRB2, BCL3, BCL6, C3AR1, C5AR1, CASP4, CASP5, CCR1,
CCR5, CCRL2, CD14, CD274, CD4, CD53, CD68, CEBPB, CFP, CHST15, CLEC4E, CLEC7A, CSF2RB, CTSS, CTSZ, CXCL16, CYBB, CYTH1, CYTH4, DDX60L, DHX58, DOCK2, DTX3L, EFHD2, EHBP1L1,
EHD1, ELF4, ELL, EMILIN2, EVI2B, FCER1G, FCGRT, FGR, FMNL1, FPR1, FPR2, GBP2, GK, GMIP, GPR84, GPSM3, GRAMD1A, GRN, HCK, HCLS1, HELZ2, HK3, HLA-A, HLA-B, HLA-E,
ICAM1, IFI30, IFNGR2, IL10RA, IL17RA, IL4R, IL6R, IRF1, IRF9, ITGAM, ITGAX, KCNQ1, LAPTM5, LCP1, LCP2, LGALS9, LILRA3, LILRA5, LILRA6, LILRB1, LILRB2, LILRB3, LILRB4, LITAF, LRRC25,
LYN, MAN2B1, MGAT1, MPEG1, MVP, MX2, MXD1, MYD88, MYO1F, MYO1G, MYO9B, N4BP1, NADK, NAMPT, NBEAL2, NCF1, NCF1B, NCF1C, NCF2, NCF4, NCKAP1L, NFAM1, NFKB1, NFKB2, NINJ1,
NLRC5, NOD2, NPL, OGFR, OSCAR, PARP10, PARP12, PARP14, PFKFB3, PIK3AP1, PIK3R5, PILRA, PLAUR, PLBD1, PLCB2, PLEKHO2, PPP1R18, PRKCD, PTAFR, PTPRE, RASSF5, RELB, RHOG, RIN3, RNF149,
RNF19B, RPS6KA1, SBNO2, SECTM1, SH3BP1, SIGLEC1, SIGLEC14, SIGLEC5, SIGLEC9, SIRPA, SLAMF7, SLC11A1, SLC15A3, SLC43A2, SLC7A7, SMAP2, SOD2, SPI1, SQOR, STAT6, STK40, STX11, STXBP2, SUSD6, TAP1,
TBXAS1, TCIRG1, TEP1, THEMIS2, TLR1, TLR2, TLR4, TLR8, TMEM127, TNFAIP2, TNFRSF14, TNFRSF1B, TNIP1, TOM1, TRAF1, TRIM25, TYMP, TYROBP, UNC93B1, VASP, VAV1, VSIR, WAS, WIPF1, ZC3H12A
